Organism: Homo sapiens
Source: Harmonizome dataset COSMIC Cell Line Gene CNV Profiles
Set type: cell line
Association: gene-cell line associations by copy number variation of gene across cell lines
Measurement: copy number variation by microarray

High copy number (1039):
RAB3GAP2 BPNT1 MIR215 MIR4742 EPRS1 TP53BP2 SLC30A10 SMIM29 MIR320B2 WDR26 GRM4 SPDEF ILRUN RRP15 SUSD4 TGFB2 HMGA1 NUDT3 SNORA36B DEGS1 NVL AURKAP1 RPS10 TLR5 MIR194-1
RNU5F-1 CAPN8 PACSIN1 FBXO28 LYPLAL1 IARS2 CNIH3 CNIH4 RPS10-NUDT3 CAPN2 LRRC27 GJC2 GPATCH2 MTARC1 MTARC2 OBSCN H2BC26 SPATA17 MARK1 PRSS38 BROX H3P6 CHSY1 KCTD20 FLVCR1-DT
FAM177B SDE2 LINC00210 DNAH14 NSL1 IBA57 KCNK2 H3-3A FLVCR1 SPHAR ACBD3 CCSAP JMJD4 SMYD2 ZNF678 ANGEL2 AIDA MAPK14 MAPK13 PXT1 BLTP3A H2AC25 H3-4 DUSP5P1 DISP1
NUP133 GREM2 USH2A KCTD3 WNT9A TAF5L RHOU VASH2 C1orf35 LINC00538 STK38 ETV7 BRPF3 MIR3620 CDKN1A URB2 LEFTY2 LEFTY1 OBSCN-AS1 LINC02817 TMEM63A LBR EPHX1 MRPL55 SNRPA1
WNT3A C1orf115 TRIM11 TRIM17 ZNF847P ENAH HLX SRSF3 GUK1 SELENOS SNRPC PYCR2 RAB4A MIR3925 ARF1 ACTA1 RPS6KC1 BNIP5 SNAP47 TATDN3 SRP9 PNPLA1 ABCB10 RNF187 TAF11
MIR5008 PROX1 BATF3 MIR4666A LOC100130093 DDIT4 ANKS1A ADSS2 SPMIP3 CATSPERE FANCE TEAD3 TTC13 LRRK1 PACC1 LHFPL5 DNAJB12 NEK2 CLPS KMO CLPSL1 CLPSL2 NENF PSEN2 MICU1
DEF6 MIXL1 LOC149373 CENPF MIR3123 MIR3122 INTS7 MIR1182 CHML LPGAT1 TCP11 FAM89A SNORA16B ATF3 SLC30A1 LOC100507472 GARIN4 PPARD SLC26A8 ESRRG ARV1 RCOR3 PPP2R5A ZBTB18 TRIM67
DESI2 OPN3 FH SRPK1 WDR64 LIN9 CAPN9 RPL10A ZNF76 PPP3CB PCSK6 OR2T33 LYPD8 RGS7 OR2M2 SCUBE3 OR2L3 STUM HNRNPU OR2AK2 OR2M4 OR2M7 OR2M3 OR14C36 DRC8
OR2T12 GNPAT ITPKB CEP170 PARP1 EGLN1 MYOZ1 OR14I1 EXOC8 MIR3124 OR2G6 MIR4676 USP54 FMN2 SH3BP5L MSS51 RPS7P5 C1orf198 OR2T27 SYNPO2L COX20 DTL OR2T3 LOC339529 SPRTN
OR2M1P OR2L5 OR2L2 OR2L8 OR2L1P FSAF1 OR2T6 OR2T4 OR2T5 OR2T2 OR2T1 OR2C3 OR13G1 SDCCAG8 ZNF496 PLA2G12B AGAP5 TRIM58 MRPS16 MIR3916 OR11L1 TFB2M DNAJC9-AS1 ZNF670 GCSAML-AS1
OR14A16 ECD CNST GCSAML NLRP3 POFUT4 OIT3 OR2B11 OR2G3 OR2G2 SEC24C ZNF695 NUDT13 MIR4677 MCU CHCHD1 OR2W3 OR2W5 P4HA1 LOC255654 AKT3 ZNF670-ZNF695 NDST2 ZNF669 GLUD1P3
SCCPDH SNRPD2P2 DNAJC9 ZSWIM8 BMS1P4 ZNF124 OR2L13 OR1C1 OR6F1 OR2T8 VN1R5 FAM149B1 LINC02897 SBF1P1 TGS1 CASQ1 PENK CHCHD7 RUSC1 YY1AP1 SEC14L1 SSR2 NPBWR1 GON4L MIR555
AHCTF1 DCAF8 TMEM68 UBQLN4 ASH1L ARHGEF2 MSTO1 SCARNA4 ALKAL1 ATP1A4 RAB25 POU5F1P4 PEX19 RXFP4 MSTO2P SEPTIN9 ATP6V1H RIT1 MEX3A RB1CC1 ASH1L-AS1 SYT11 LAMTOR2 SDR16C5 XKR4
KHDC4 DAP3 NHLH1 PEA15 ADAM15 MOS MTX1 LYN PDE7A MRPL15 RPS20 TRIM55 KRTCAP2 DPM3 LINC00251 MTFR1 KCNMA1 SUMO1P3 OPRK1 TCEA1 LMNA PKLR CLK2 ZMIZ1-AS1 CD84
CYP7B1 RP1 LINC00623 RUSC1-AS1 LINC00869 ENTREP3 LYPLA1 TRIM46 LOC401463 CRH GBA1 PLAG1 EFNA4 EFNA3 EFNA1 FDPS ARMC1 SNORD54 MIR92B BHLHE22 SOX17 MUC1 VANGL2 DNAJC5B LOC642361
NCSTN SLC50A1 HCN3 SLAMF6 RGS20 COPA SCAMP3 THBS3 CKS1B ZBTB7B TMEM254 PYGO2 LOC100288974 EIF5AL1 PPIF LENEP COPS5 LINC00293 ZMIZ1 SNHG6 PREX2 PBXIP1 ARFGEF1 MIR124-2 DLG5
CSPP1 DCST2 DCST1 TMEM254-AS1 C8orf44-SGK3 PTTG3P PMVK DLG5-AS1 SNORD87 RAB2A SFTPD SGK3 CA8 VXN C8orf44 ADHFE1 MYBL1 SHC1 LINC00595 LINC00856 PPP1R42 MBL1P TCF24 LOC100505666 YTHDF3
MCMDC2 VCPIP1 MIR4258 FLAD1 RRS1 PLAC9 LOC100287846 RAD54B GEM RPS24 POLR3A PRKDC GGH CEBPD NOTCH2NLA TTPA MCM4 SCARNA16 LINC00857 ANXA11 NKAIN3 FSBP LOC286189 LOC100505718 CITED4
C8orf34 PDP1 CDH17 PPIAL4A NIPAL2 LAPTM4B SLFNL1 CTPS1 PRDM14 MIR378D2 PPIAL4D RPL30 SNORA72 RIDA SCMH1 SLFNL1-AS1 VIRMA POP1 NBPF14 KCNQ4 CIBAR1 KCNN3 TMEM67 KCNS2 TXNIP
SULF1 RNF19A NBPF9 RBM12B-AS1 SLCO5A1 RBM12B LOC100130298 SPAG1 CIBAR1-DT CHRNB2 UBE2Q1 HJV H2BC18 SHE H3C13 FCGR1A MTDH POLR2K LOC100288748 ADAR SLEAR CLVS1 MIR5087 GPHRB NCOA2
TSPYL5 LY96 ITGA10 FBXO43 LINC02906 COX6C SNX31 POLR3C LCE5A CRNN ESRP1 RNF115 FZD6 ANKRD35 PEX11B MIR3151 PIAS3 RBM8A ANKRD46 MIR4471 INTS8 MIR4470 IL6R NUDT17 PDZK1
TMEM70 STK3 UBE2W LOC286190 TRAM1 YWHAZ CRCT1 ASPH XKR9 OSR2 LIX1L TRIQK CD160 GJA5 GJA8 LACTB2 PABPC1 RGS22 ELOC BAALC GNRHR2 DPY19L4 STAU2-AS1 SBSPON MIR875
RIPK2 GPHRA SLC25A32 LOC392232 PLEKHF2 MIR3150B PTDSS1 RPL7 S100A11 S100A10 LCE6A ZNF706 FLJ46284 RUNX1T1 CPQ NBPF8 AQP10 FLG2 NDUFAF6 UQCRB ATP6V1C1 HAX1 RDH10 EYA1 SDC2
TP53INP1 TERF1 ATP8B2 CCNE2 LOC100500773 POLR3GL ANKRD34A MSC CPNE3 CTHRC1 PI15 LCE1F MIR599 STAU2 KLF10 FLG MIR3150A GDF6 TRPA1 LCE3E RIIAD1 CFAP141 BCL9 AZIN1 CFAP418
ZFHX4 SPRR3 ZFHX4-AS1 WWP1 RPTN GDAP1 RMDN1 CNGB3 MIR5681A MIR5681B C2CD4D PSKH2 OAZ3 MIR5680 RORC JPH1 UBAP2L LTAP1 LCE2C LCE2B LCE2A LCE2D ATP6V0D2 THEM5 THEM4
UBR5 DCAF13 RRM2B KPLCE FLJ39080 CHD1L IVL REXO1L2P TPM3 TDRKH OTUD6B SPRR1A SPRR1B LCE4A TCHHL1 MIR190B TCHH KCNB2 OSGIN2 MIR2052 CELF3 LOC100130301 LCE1B LCE1C LCE1A
NCALD NACA4P HNF4G PEX2 SNX27 LOC100132111 MRPL9 HYDIN2 ACP6 KPRP SMCP MIR4661 LOC728989 NBPF12 NBPF10 FMO5 SPRR2D LCE3D LINGO4 SLC7A13 VPS13B SPRR4 NBN CALB1 RPS27
ODF1 PRR9 OTUD7B SV2A DENND4B SLC27A3 PIP4P2 GATAD2B NBPF13P LINC00624 BOLA1 LINC00534 INTS3 H2BC21 SLC39A1 PRKAB2 NUP210L RAB13 DCAF4L2 SLC26A7 JTB CRTC2 LORICRIN CREB3L4 MTMR11
H2AC21 H2AC20 DECR1 LELP1 SF3B4 SPRR2E SPRR2G SPRR2F SPRR2C SPRR2B HRNR ILF2 S100A13 S100A12 S100A14 S100A16 S100A7A S100A9 S100A8 S100A5 S100A4 S100A7 S100A6 S100A1 S100A3
S100A2 NPR1 GRHL2 S100A7P3 CHTOP PGLYRP3 PGLYRP4 SNORA58 SNAPIN SPRR2A CHMP4C LOC101241902 PKIA ANP32E MIR554 CNBD1 DCSTAMP CGN ZC2HC1A SNX16 SLC10A5 ZFAND1 TUFT1 CA14 DPYS
IMPA1 C1orf54 VPS45 PLEKHO1 LRP12 IL7 APH1A TIPE2 RFX5 MRPS28 MRPS21 PMP2 PRPF3 SCNM1 SELENBP1 FABP12 FABP4 FABP5 TNFAIP8L2-SCNM1 FABP9 LYSMD1 STMN2 HEY1 PSMB4 POGZ
RIMS2 PSMD4 CERS2 PAG1 GABPB2 CDC42SE1 RSPO2 TPD52 SYBU SEMA6C C1orf56 MLLT11 ZBTB10 ENY2 SETDB1 VPS72 ZNF687 MIR5708 PIP5K1A PI4KB TMOD4 TRHR PRUNE1 EIF3E ANXA9
EMC2 NUDCD1 BNIPL MINDY1 PKHD1L1 ZNF704 RPRD2 EBAG9 ARNT CTSK CTSS GOLPH3L TARS2 ECM1 ENSA TMEM74 HORMAD1 FALEC MCL1 KCNV1 ZFPM2 COL22A1 ADAMTSL4 ANGPT1 MIR4257
ABRA ZFP64 OXR1 FAM135B DOK5 CYP24A1 RAD21 RAD21-AS1 TSHZ2 MIR3610 UTP23 MIR4756 AARD SUMO1P1 ZNF217 BCAS1 EIF3H PFDN4 LINC00536 MED30 SLC30A8 COLEC10 MAL2 TNFRSF11B DSCC1
CCN3 TAF2 SAMD12-AS1 ENPP2 EXT1 ZHX2 DERL1 SACK1A-AS1 SACK1A SAMD12 C8orf76 DEPTOR MIR4663 KLHL38 HAS2-AS1 ATAD2 NTAQ1 FBXO32 ZHX1 HAS2 SNTB1 MTBP TYW2 TMEM65 ANXA13
COL14A1 FAM91A1 MRPL13 FER1L6-AS1 SNORA31 FER1L6 ELAVL2 IZUMO3 OR2T10 OR2T11 MIR876 PTPN14 KCNK1 MIR4427 MAP3K21 STK32C MIR873 LINGO2 OR2T34 PCNX2 ASCC1 NTPCR ANAPC16 MAP10 ACTN2
SIPA1L2 SLC35F3 TULP1 CHRM3 TRAF5 LOC285847 MT1HL1 MIR5690 COQ8A LINC00467 ARMC12 CDC42BPA RD3 FKBP5 MTR TUSC1 ZP4 LOC100130331 OR2T35 OR2M5 TSNAX-DISC1 ZNF672 DISC2 ANXA7 NRG3
PGBD2 ZNF692 OR2T29 SNORA11 MIR1256 AP3M1 SMYD3 KIF26B VCL CAMK2G PLAU DISC1 LINC00582 RYR2 TSNAX C10orf55 CFAP70 ADK BPNT2 ZNF503-AS1 ZNF503-AS2 LOC286177 ST18 LINC00588 LRMDA
ZNF503 PCMTD1 LOC100507651 PXDNL KAT6B SFTPA1 TSPAN14 GBA1LP BEND3P3 SAMD8 SH2D4B COMTD1 PRXL2A DUSP29 DUSP13B VDAC2 SFTPA2 DMRT3 DMRT2 SMARCA2 KCNV2 PUM3 VLDLR ZCCHC24 MAT1A
CPA6 DYDC1 PTPRD KANK1 DMRT1 DOCK8-AS1 ZNG1A NFIB LINC00583 FOXD4 FCGR1CP CLXN DYDC2 FAM110B SDCBP UBE2V2 NSMAF TOX DOCK8 LURAP1L NBPF15 PPIAL4E MATN2 CYP7A1 UBXN2B
TYRP1 MPDZ SNTG1 TDRD10 PPDPFL CHD7 PPIAL4F LOC388692 LOC645166 SNAI2 LCE1E H2BC20P H3C14 H4C14 LCE1D H2AC19 CRISPLD1 LOC100132891 RBIS LRRC69 CA3 CA2 E2F5 TMEM64 MMP16
CA13 CA1 NECAB1 LRRCC1 SNORD77 RALYL SNORA51 MIR2053 CSMD3 TRPS1 ADAM6 FAM30A LINC00226 SNORD112

Low copy number (28):
- PPP1R2C (PPP1R2 family member C)
- UGT2B28 (UDP glucuronosyltransferase family 2 member B28)
- OR4F21 (olfactory receptor family 4 subfamily F member 21)
- MIR222 (microRNA 222)
- LOC392452
- MIR221 (microRNA 221)
- CHST7 (carbohydrate sulfotransferase 7)
- KRABD4 (KRAB domain containing 4)
- ZNF674 (zinc finger protein 674)
- LINC01545 (long independently transcribed non-coding RNA 1545)
- ZNF674-AS1 (ZNF674 antisense RNA 1)
- RP2 (RP2 activator of ARL3 GTPase)
- SLC9A7 (solute carrier family 9 member A7)
- ZNF596 (zinc finger protein 596)
- RPL23AP53 (ribosomal protein L23a pseudogene 53)
- NDP (norrin cystine knot growth factor NDP)
- FUNDC1 (FUN14 domain containing 1)
- MAOA (monoamine oxidase A)
- EFHC2 (EF-hand domain containing 2)
- MAOB (monoamine oxidase B)
- CASK (calcium/calmodulin dependent serine protein kinase)
- DIPK2B (divergent protein kinase domain 2B)
- DUSP21 (dual specificity phosphatase 21)
- KDM6A (lysine demethylase 6A)
- CFHR1 (complement factor H related 1)
- CFHR3 (complement factor H related 3)
- PSG4 (pregnancy specific beta-1-glycoprotein 4)
- LOC284344 (uncharacterized LOC284344)

Set: HCC2157
disease: primary ductal carcinoma (Cell Line Ontology, CLO_0003650)
